Set: Club cell - Respiratory System
Species: Homo sapiens
Database: Enrichr library HuBMAP ASCTplusB augmented 2022
Set type: marker genes of a cell type
Resource: https://hubmapconsortium.github.io/ccf-asct-reporter/

Genes (102):
ACKR1 ADGRF5 AGR3 ALOX15 ALOX15B AMY1C ANKRD66 APOBR AQP1 AQP4 ATP13A4 BPIFB1 C11orf97 C16orf89 C1orf87 C4BPA C6 CAPN8 CCKAR CCL14 CCL21 CD300LF CFAP100 CIBAR2 CIMIP1
CLDN18 CLIC5 COL6A5 COX4I2 CPA3 CTSE CXCL17 CYP2B7P CYP2F1 CYP4B1 CYP4X1 DMBT1 DNAH9 DNAI2 DRC1 DUOX1 DUOXA1 DYNLRB2 ECRG4 F11 FAM216B FBP1 FCN3 FMO2 FOLR1
GGTLC1 GKN2 HLA-DOA HLA-DRA IGHA1 LMO3 LTF MORN5 MRC1 MS4A15 MS4A8 NAPSA PEBP4 PGC PIGR PLA2G1B PLA2G4F PZP RNASE1 RNASE6 SCGB1A1 SCGB3A1 SCGB3A2 SCNN1B SCNN1G
SCTR SDR16C5 SFTA2 SFTA3 SFTPA1 SFTPA2 SFTPB SFTPC SFTPD SLC34A2 SLC44A4 SLC46A2 SLC6A14 SNTN SPARCL1 SPMIP6 STEAP4 STOML3 TEKT1 TLR2 TMEM125 TMPRSS2 TPSAB1 TPSB2 VSIG2
VWA3A WFDC2
